Organism: Rattus norvegicus
Source: Gene Ontology annotations
Aspect: biological process
Evidence codes: IEP expression pattern; ISO sequence orthology; ISS sequence or structural similarity

Genes annotated directly (5):
- Capn3 (calpain 3): involved in, ISS; ISO
- Zfp36l1 (zinc finger protein 36, C3H type-like 1): involved in, ISS; ISO
- Scnn1a (sodium channel epithelial 1 subunit alpha): involved in, IEP PMID:32174140
- Scnn1g (sodium channel epithelial 1 subunit gamma): involved in, IEP PMID:32174140
- Aqp1 (aquaporin 1): involved in, ISS; ISO

Further genes annotated to more specific terms (24):
Mir9-1, Akr1b1, Mir29b2, Mir137, Xrcc6, Mir99a, Slc12a1, Trpv4, Mir100, Mir29b-3, Mir451a, Slc12a6, Mir9-2, Mir204, Mir30b, Fxyd2, Mir9-3, Akt1, Abcb1a, Mir7b, Mir29b1, Pck1, Xrcc5, Fbp1

GO term: cellular response to salt stress
Any process that results in a change in state or activity of a cell (in terms of movement, secretion, enzyme production, gene expression, etc.) as a result of a stimulus indicating an increase or decrease in the concentration of salt (particularly but not exclusively sodium and chloride ions) in the environment.
Identifier: GO:0071472
Synonyms: cellular response to ionic osmotic stress; cellular salinity response
Parent terms: is a response to salt stress; is a cellular response to osmotic stress
Child terms with annotated genes: cellular hyperosmotic salinity response (22); cellular hypotonic salinity response (4)
